# organic anion transport

Organism: Mus musculus
Source: miEAA, miRPathDB GO Biological process mature

microRNAs (5):
mmu-miR-1983, mmu-miR-1b-3p, mmu-miR-3097-5p, mmu-miR-412-3p, mmu-miR-471-3p
